endocardial cushion to mesenchymal transition involved in heart valve formation
Rattus norvegicus, Gene Ontology annotations

A transition where an endocardial cushion cell loses apical/basolateral polarity, severs intercellular adhesive junctions, degrades basement membrane components and becomes a migratory mesenchymal cell that will contribute to the formation of a cardiac valve.

Identifier: GO:0003199
Synonyms: endocardial cushion to mesenchymal transition involved in valve formation
Parent terms: is a endocardial cushion to mesenchymal transition; part of heart valve formation
Aspect: biological process
Evidence codes: ISO sequence orthology

Genes annotated directly (3):
- Efna1 (ephrin A1): involved in, ISO
- Hey1 (hes-related family bHLH transcription factor with YRPW motif 1): acts upstream of or within, ISO
- Hey2 (hes-related family bHLH transcription factor with YRPW motif 2): acts upstream of or within, ISO
